Disease: Pigmentary Retinopathy and Sensorineural Deafness
Species: Homo sapiens
Database: Rat Genome Database disease ontology annotations
Identifier: DOID:9005225
Parent terms: is a sensorineural hearing loss; is a retinitis pigmentosa
Evidence codes: IAGP association of genotype and phenotype

Genes annotated directly (1):
- MT-TH (mitochondrially encoded tRNA histidine): IAGP from ClinVar PMID:12682337
